# decreased mean systemic arterial blood pressure

Organism: Mus musculus (genes given as human orthologs)
Source: Harmonizome dataset MPO Gene-Phenotype Associations
Set type: phenotype
Association: gene-phenotype associations from phenotyping studies of knockout mice
Measurement: association by various assays depending on phenotype

decrease in the average arterial pressure during a single cardiac cycle (Mammalian Phenotype Ontology, MP_0004876)

Genes (23):
CYP19A1, AGTR1, SLC12A1, HCRT, PCSK1, REN, GJA5, MYH11, DNM1L, IL10, PTGER1, VIM, GPSM1, THRA, STK39, RGS5, KLF3, RORA, BMAL1, ADRB2, NPAS2, NOS1, FGF2

Link: http://www.informatics.jax.org/searches/Phat.cgi?id=MP:0004876
